Gene set: WP_TNF_ALPHA_SIGNALING
Species: Homo sapiens
Database: MSigDB 2026.2.Hs, WikiPathways
Description: TNF alpha signaling
Exact source: WP231

Members (89):
AKT1, APAF1, BAD, BAX, BCL2L1, BID, BIRC2, BIRC3, BTRC, CASP3, CASP7, CASP8, CASP9, CDC37, CFLAR, CHUK, CREBBP, CSNK2A1, CUL1, CYBA, DIABLO, FADD, FBXW11, GLUL, GRB2,
HRAS, HSP90AA1, IKBKB, IKBKG, JUN, KRAS, KSR1, KSR2, MADD, MAP2K3, MAP2K4, MAP2K6, MAP2K7, MAP3K1, MAP3K14, MAP3K3, MAP3K5, MAP3K7, MAP3K8, MAP4K2, MAPK1, MAPK3, MAPK8, MAPK9, NFKB1,
NFKB2, NFKBIA, NFKBIB, NFKBIE, NOX1, NOXO1, NRAS, NSMAF, OTUD7B, PLK1, PPP2CA, PRKCZ, PSMD2, PTPRCAP, PYGL, RAC1, RAF1, REL, RFFL, RFK, RIPK1, RIPK3, SKP1, SMPD2, SOS1,
TAB1, TAB2, TAB3, TANK, TBK1, TNF, TNFAIP3, TNFRSF1A, TNFRSF1B, TRADD, TRAF1, TRAF2, TRAP1, TXN
